Organism: Mus musculus
Source: Gene Ontology annotations
Aspect: molecular function
Evidence codes: EXP inferred from experiment; IEA electronic annotation; ISO sequence orthology; ISS sequence or structural similarity

Genes annotated directly (1):
- Sirt6 (sirtuin 6): enables, EXP PMID:25247314; EXP PMID:31216030; IEA; ISO

Genes annotated directly: enables, ISS; IEA; ISO (4):
Parp3, Parp10, Parp11, Parp16

GO term: NAD+-protein-lysine ADP-ribosyltransferase activity
Catalysis of the reaction: L-lysyl-[protein] + NAD+ = H+ + N(6)-(ADP-D-ribosyl)-L-lysyl-[protein] + nicotinamide.
Identifier: GO:0140804
Parent terms: is a NAD+-protein mono-ADP-ribosyltransferase activity
